RALTITREXED
Homo sapiens, Probes & Drugs

Targets (4):
- DHFR (dihydrofolate reductase): biochemical pActivity 4.68
- FOLA: biochemical pActivity 4.64
- THYA: biochemical pActivity 5.24
- TYMS (thymidylate synthetase): biochemical pActivity 6.24
